ZNF597 (zinc finger protein 597)
Homo sapiens, ChEA3 tissue library, prostate

Content: genes co-expressed with the factor in samples of this tissue

Co-expressed genes (300):
SERPINE3, GAREM1, FRS2, ATP5MFP6, SLC41A2, GALNT4, BMS1P8, FKBP1AP2, ELF1, ZXDB, RNF111, MAPK6P3, SRFBP1, KDM7A, RSL24D1P8, ADAD1P2, RESF1, FAAH2, CDKN2AIP, SALL3, FEM1B, RGS17P1, RP11-274J7.3, MPZL3, CNST,
CCDC6, EXPH5, C3orf52, LARP1B, GID4, SLFN5, ZNF134, USP47, SLK, NFKB1, ITGAM, RSL1D1, ANKRD22, SALL4P7, GCLM, CASP3, ZNF75BP, DCLRE1C, SPTY2D1, SYF2P2, UTP14C, MTRNR2L8, RIPK3, ZBTB21, ZNF143,
RP11-214K3.5, MYO5B, HIVEP1, FHIP1A, SESTD1, MED13, ZNF430, RP11-385D13.1, CEACAM1, GK, USP7, LYST, ZMYM5, RPL7P25, CYP7B1, RP1-102E24.1, GRIP1, TPP2, BIRC3, LACTB, HIVEP2, LIPM, THRB, RPS2P44, IKZF5,
MAP2K4, TDRD3, RNASE8, RP11-170L3.4, SEPTIN7P1, ZNF654, MMP3, USP31, ITGB8, ZFP28, LRRC49, SLC9C1, DENND4A, EGR4, REC114, HDX, TP53BP2, ETV6, SETDB2, LAYN, DICER1, RP11-247I13.6, DAAM1, ABHD13, RP11-20I23.3,
SLTM, RPS20P31, NXPE2, TOR1AIP1, POF1B, CTD-2262B20.1, MPP7, CAMK1G, MACC1, DUSP16, GSPT1, PDZD8, ITGA2, WAC, RP11-1099M24.7, NIPAL1, RASSF9, TMEM170A, GABPB1, ZNF195, MOSMO, POLB, HMOX1, RP11-689E3.2, RPL36AP41,
MINDY2, TPRKBP2, PKNOX1, MYO5C, BRAP, PIBF1, WAPL, TCP11L2, TNFRSF21, RLIMP1, RAB9A, CRY1, PLET1, RP11-56B16.2, RAET1L, KDM5B, MTCYBP3, PPP4R4, ABC13-47656900H15.1, NUP50, KLHL11, ARID5B, RSPH1, NPAS4, FSD2,
CYLD, CHMP4BP1, NOCT, ZNF764, FBXW10B, SGMS2, AIG1P1, ANO6, RP11-640B6.1, PARN, CTNND1, KRT18P62, RAD51AP1P1, ABI1, VWA8, GTF3AP2, RP11-573M3.3, PHB1P2, NOP56P3, RBM34, OTUD4, EIF4BP5, ODR4, PIK3C2A, TIMM10B,
CCDC186, WDR95P, GCSAM, ZBTB34, DHX32, AQP4, RP1-34B20.19, RNF141, MTPAP, TGS1, DNAJC3, ARHGAP21, PPTC7, NUBP1, IL6STP1, FNIP1, DUXA, OCLN, SLC11A2, SMCO2, BCLAF1, NANOGP7, JTBP1, ASB7, TMEM41B,
KARS1P1, REST, NR6A1, UTP15, EIF1AXP2, RC3H1, AP1G1, TERF2, PLIN1, MTRNR2L6, RP11-288K12.1, ASCC3, PELI2, CLIC6, TOPORS, ZSCAN12P1, DCUN1D3, CCNL1, ZNF641, USP53, CTA-276O3.4, CCL7, RPL21P12, GALNT5, RP11-268I9.1,
CTD-2370N5.3, MMAA, AL590762.11, SELENOS, ZNF736P8Y, MTM1, CH507-42P11.1, WBP4, MTND6P2, DDI2, USP9X, MED23, AC097533.1, RP11-385M4.3, MTUS1, CEP63, USP3, ZBTB43, RSL24D1P1, FHIP2A, BMS1P10, NEK8, RP11-1094M14.7, RP11-1217F2.9, FABP5P5,
ANKK1, ZXDA, RP5-1100E15.4, RP11-302B13.5, RP11-8H2.1, AC016831.5, RP11-697G4.4, WARS1P1, BEND7, CRYBA1, MTND5P2, NPAT, EDN1, VN1R11P, ARL14, ANKRD49, PITPNB, KRT12, STX3, RP11-762I7.5, RAPGEF2, PYROXD1, RHOQP2, RPL37P2, USO1,
TCP11L1, PRR14L, BMP2, ARHGAP42, LCN2, DOCK9, MTUS2, PSTPIP2, CEP350, RP11-113K21.3, MTND4LP30, QRSL1P3, SLC25A52, AC068491.3, PNRC2P1, SERPINB4, MPHOSPH10, PDE10A, TARS3, ART5, TBC1D27P, C10orf62, ITGB7, CTC-441N14.4, IDE
